GO term: farnesyl diphosphate metabolic process
Species: Gallus gallus
Database: Gene Ontology annotations
Description: The chemical reactions and pathways involving farnesyl diphosphate, an intermediate in carotenoid, sesquiterpene, squalene and sterol biosynthesis, as well as a substrate in protein farnesylation.
Identifier: GO:0045338
Synonyms: farnesyl diphosphate metabolism
Parent terms: is a phospholipid metabolic process; is a terpenoid metabolic process
Child terms with annotated genes: trans, trans-farnesyl diphosphate biosynthetic process (1); farnesyl diphosphate catabolic process (1)
Aspect: biological process
Evidence codes: IBA biological aspect of ancestor; IEA electronic annotation

Genes annotated directly (1):
- FDFT1 (farnesyl-diphosphate farnesyltransferase 1): involved in, IEA; IBA

Further genes annotated to more specific terms (2):
- A0A8V0YSP1
- FDPS (farnesyl diphosphate synthase)
